microcytic anemia with liver iron overload
Homo sapiens, GenCC gene-disease validity submissions

Identifier: MONDO:0008787

Genes (1):
- SLC11A2 (solute carrier family 11 member 2): moderate (autosomal recessive, Ambry Genetics); definitive (autosomal recessive, ClinGen) PMID:9448300 PMID:15459009; strong (autosomal recessive, Genomics England PanelApp); strong (autosomal recessive, Labcorp Genetics (formerly Invitae)) PMID:1545009 PMID:1616008; 2 more
